Ar (androgen receptor)
Mus musculus, TransmiR v3, ChIP-seq

Level 1: binding at a predicted promoter (181):
mmu-mir-101c, mmu-mir-106b, mmu-mir-107, mmu-mir-1192, mmu-mir-12181, mmu-mir-12185, mmu-mir-12188, mmu-mir-12192, mmu-mir-12196, mmu-mir-12199, mmu-mir-12206, mmu-mir-122b, mmu-mir-1251, mmu-mir-125b-1, mmu-mir-148a, mmu-mir-153, mmu-mir-185, mmu-mir-1892, mmu-mir-1895, mmu-mir-1904, mmu-mir-1928, mmu-mir-1938, mmu-mir-1948, mmu-mir-1952, mmu-mir-1970c,
mmu-mir-1971, mmu-mir-1981, mmu-mir-203, mmu-mir-204, mmu-mir-210, mmu-mir-216a, mmu-mir-216c, mmu-mir-217, mmu-mir-219b, mmu-mir-21a, mmu-mir-23b, mmu-mir-24-1, mmu-mir-25, mmu-mir-27b, mmu-mir-28a, mmu-mir-297a-2, mmu-mir-297a-3, mmu-mir-297a-4, mmu-mir-297b, mmu-mir-297c, mmu-mir-29a, mmu-mir-29b-1, mmu-mir-3082, mmu-mir-3089, mmu-mir-3091,
mmu-mir-3112, mmu-mir-320, mmu-mir-335, mmu-mir-338, mmu-mir-345, mmu-mir-3473e, mmu-mir-3965, mmu-mir-466a, mmu-mir-466b-1, mmu-mir-466b-2, mmu-mir-466b-3, mmu-mir-466b-4, mmu-mir-466b-5, mmu-mir-466b-6, mmu-mir-466b-7, mmu-mir-466b-8, mmu-mir-466c-1, mmu-mir-466c-2, mmu-mir-466c-3, mmu-mir-466d, mmu-mir-466e, mmu-mir-466f-1, mmu-mir-466f-2, mmu-mir-466f-3, mmu-mir-466g,
mmu-mir-466h, mmu-mir-466l, mmu-mir-466m, mmu-mir-466n, mmu-mir-466o, mmu-mir-466p, mmu-mir-467a-1, mmu-mir-467a-10, mmu-mir-467a-2, mmu-mir-467a-3, mmu-mir-467a-4, mmu-mir-467a-5, mmu-mir-467a-6, mmu-mir-467a-7, mmu-mir-467a-8, mmu-mir-467a-9, mmu-mir-467b, mmu-mir-467c, mmu-mir-467d, mmu-mir-467e, mmu-mir-5098, mmu-mir-5110, mmu-mir-542, mmu-mir-5621, mmu-mir-582,
mmu-mir-6236, mmu-mir-6349, mmu-mir-6371, mmu-mir-6374, mmu-mir-6387, mmu-mir-6390, mmu-mir-6394, mmu-mir-6395, mmu-mir-6417, mmu-mir-6540, mmu-mir-669a-1, mmu-mir-669a-10, mmu-mir-669a-11, mmu-mir-669a-12, mmu-mir-669a-2, mmu-mir-669a-3, mmu-mir-669a-4, mmu-mir-669a-5, mmu-mir-669a-6, mmu-mir-669a-7, mmu-mir-669a-8, mmu-mir-669a-9, mmu-mir-669b, mmu-mir-669c, mmu-mir-669d,
mmu-mir-669d-2, mmu-mir-669e, mmu-mir-669f, mmu-mir-669g, mmu-mir-669h, mmu-mir-669i, mmu-mir-669j, mmu-mir-669k, mmu-mir-669l, mmu-mir-669m-1, mmu-mir-669m-2, mmu-mir-669o, mmu-mir-669p-1, mmu-mir-669p-2, mmu-mir-6715, mmu-mir-6896, mmu-mir-692-1, mmu-mir-6930, mmu-mir-694, mmu-mir-6941, mmu-mir-6970, mmu-mir-6971, mmu-mir-6973b, mmu-mir-6976, mmu-mir-6977,
mmu-mir-6980, mmu-mir-6981, mmu-mir-6990, mmu-mir-6996, mmu-mir-6999, mmu-mir-7006, mmu-mir-7009, mmu-mir-7013, mmu-mir-7017, mmu-mir-702, mmu-mir-7042, mmu-mir-7056, mmu-mir-7061, mmu-mir-7079, mmu-mir-708, mmu-mir-711, mmu-mir-7212, mmu-mir-7225, mmu-mir-7226, mmu-mir-7239, mmu-mir-7240, mmu-mir-7650, mmu-mir-7659, mmu-mir-7661, mmu-mir-7663,
mmu-mir-7677, mmu-mir-7681, mmu-mir-8093, mmu-mir-8108, mmu-mir-8114, mmu-mir-93

Level 2: binding at a promoter supported by high-throughput data (12):
- mmu-let-7a-2
- mmu-mir-100
- mmu-mir-181c
- mmu-mir-181d
- mmu-mir-200a
- mmu-mir-200b
- mmu-mir-429
- mmu-mir-5120
- mmu-mir-5124a
- mmu-mir-6908
- mmu-mir-7085
- mmu-mir-7649
